Organism: Homo sapiens
Source: ChEA3 tissue library, innate immunity
Content: genes co-expressed with the factor in samples of this tissue

Co-expressed genes (300):
KRTAP6-2, LINC03052, OR52Q1P, KRTAP2-1, RP11-416K24.1, MAGEB16, CTD-2160D9.1, AC009480.4, RP11-359I18.1, TRAV7, CTD-2267D19.7, VENTXP5, OR5AP2, RP11-444B24.2, MTCYBP31, RP11-632K21.3, RPSAP71, CTD-2267G17.2, OR2A12, CTD-2538G9.3, RBMY2TP, RP11-316J7.4, USP17L13, RP11-468N14.5, RPS16P8,
OR9Q2, PNLIPRP2, OR5AP1P, NUP210P1, USP17L16P, RP11-812E19.13, OR4F17, MTND5P41, GIP, AC004866.3, SIAE, MRPL15P1, KRT9, RP11-56P9.5, RP11-472E5.3, SPATA31B1P, OR51I2, FATE1, REG3A, RP11-249L12.1, XXBAC-BPG13B8.11, SPATA31D5P, RP11-809H16.3, UBE2CP4, CST2P1,
OR2AF1P, CSN2, CACNA1S, CEACAMP4, LL22NC03-23C6.12, AP000457.2, RP11-746P2.5, RP11-228G3.1, SSX6P, AC018892.8, KRTAP4-7, CUX2P1, USP17L9P, RP11-323A7.1, KRTAP3-4P, MTND1P26, RP11-666A8.11, CXorf66, CRIPTOP1, MUC4, OR51P1P, RP11-375A20.1, MTND5P27, RNY4P13, RP11-463M16.5,
BNIP3P27, RP11-747I9.1, RP11-107C16.2, TMCO5A, CDY3P, MTCYBP5, RP11-161P17.2, PRR30, TRPC6P1, LL22NC03-30E12.11, IGHVIII-13-1, SERPINA13P, KLK5, OR52Z1, RP11-736K12.1, USP17L15, FAM197Y2, TSPY10, OR5P3, RP11-603B24.6, CTD-2302A16.2, RP11-170L3.2, AC006326.3, OR52E1, RP11-810K23.10,
OR6C5P, RP11-140I16.2, OR10X1, RP4-666O22.3, SLC25A6P6, RP5-1024G6.9, ALG3P1, AC098817.5, HNRNPA1P31, MC3R, RP5-926E3.1, MTCYBP29, CYP2C58P, RP11-341A22.1, AC006133.7, RP11-393N4.1, MTND3P7, RP11-593F5.1, IGHVIV-44-1, PTCH2, AC009310.1, KRT18P47, SPANXB1, ABCC12, DEFB128,
OR51C4P, OR2AP1, DEFB121, RP11-89A16.1, MYCLP1, MTATP6P4, BTBD7P2, OR10D5P, GABRP, AC018717.2, RP11-353J17.3, OR5BR1P, OR10J7P, MTND4P8, AC053503.2, ATXN3, HHLA1, OR9G2P, AC104304.4, OR5A2, RP1-276J11.3, CEACAMP9, OR4A18P, NKX6-3, AC144838.2,
GARIN6, AKAP4, OR51A4, PRELID1P2, AC010967.1, LACRT, RP11-696F10.1, POM121L2, AC016991.1, OR2G1P, RP11-338I24.1, RP11-429O2.1, RP11-281H11.2, CCER1, AADACL4, MTND4P22, DUX4L21, MTCO1P48, RP11-74D3.2, MTND4P27, AC005794.1, RP11-638D14.1, ADGRG4, OR5AZ1P, TCP11X3P,
HDGFL1, AC007274.2, RP1-43O17.1, RP11-983C2.1, MTND5P7, PLCE1P1, LSM1P2, RP13-526J3.1, OR5BH1P, DEFB106B, AC009947.2, MAS1LP2, IGKV3OR22-2, CYP4A26P, UGT1A5, AP000435.3, USP9YP12, MUC16, AC005040.3, MTCO2P25, AC009237.6, RPS15AP34, PYHIN5P, OR51A2, WFDC6,
MTND4P33, TTTY25P, DEFB110, ZNF734P, MTND4P21, DUX4L25, RP11-144G6.13, AC073072.6, OR1D2, RP11-24P24.1, AC097499.2, ENPP7P3, OR7E5P, RP11-157F24.1, PPP1R10P1, MTCYBP15, OR51J1, NXPE4, RP11-288D15.1, OR3B1P, GSTA11P, SNRPGP13, MTCO1P8, MTCYBP7, RP11-629O19.1,
NPAP1P6, RP11-5P18.11, OR51H2P, CH17-248H7.3, RP5-905H7.7, YRDCP3, DUX4L20, DUX4L22, DUX4L23, DUX4L24, OR2G6, CYP2A6, DUX4L4, SERBP1P2, BCL9P1, WASF1P1, MTCO3P38, RP11-690C23.3, MTCYBP1, SPATA31D2P, OR6C64P, CYP2A13, OR2M2, RCC2P5, RP11-336N8.2,
AC018880.1, AF254982.2, RNF138P2, KRT127P, OR7E163P, SMR3A, MTCO2P8, RP13-278H16.2, RP11-656A10.1, PHB1P17, RP11-154D9.1, OR2T27, RP11-15J23.1, RP11-33E15.1, AC092601.1, RP11-464I4.1, MTND4P1, FAM197Y4, MTND5P3, RP11-155N3.4, HSPE1P14, RP11-326I11.1, PEX12P1, OR4N5, RPL5P21,
AC004911.2, E2F4P1, LRRC52, RP11-2G17.1, OR7E85P, LCE6A, KRTAP10-2, MTCO3P10, PRSS45P, RP1-85D24.1, KRTAP11-1, BPIFB2, TAS2R16, RPL31P60, MTCO3P9, KRTAP10-3, OR8B4, RP11-434C1.5, RP11-589M2.1, MTATP6P14, OR8A1, MTND4P29, OR13D2P, BRWD1P2, MUC3A

Transcription factor: ANHX (anomalous homeobox)
